Organism: Drosophila melanogaster
Source: FlyEnrichr library GO Biological Process 2018
Set type: genes annotated to a Gene Ontology biological process

Genes (51):
CG11700 CG12163 CG31821 CG4572 CG6337 CtsB CtsK1 CtsK2 CtsL1 CtsL2 CtsL3 CtsL4 Der-1 Ide Kpc1 Lon Nedd8 phyl Pngl Prosalpha1 Prosalpha2 Prosalpha3 Prosalpha3T Prosalpha4 Prosalpha4T1
Prosalpha4T2 Prosalpha5 Prosalpha6 Prosalpha6T Prosalpha7 Prosbeta1 Prosbeta2 Prosbeta2R1 Prosbeta2R2 Prosbeta3 Prosbeta4 Prosbeta4R1 Prosbeta4R2 Prosbeta5 Prosbeta5R1 Prosbeta5R2 Prosbeta6 Prosbeta7 RpL40 RpS27A sina sinah Swim trbd Ubi-p5E
Ubi-p63E

Gene list: proteolysis involved in cellular protein catabolic process (GO:0051603)
